# UGGUACA

Organism: Homo sapiens
Source: miEAA, miRBase Seed family mature

microRNAs (1):
- hsa-miR-150-3p
